microRNA set: BACH2
Species: Homo sapiens
Database: miEAA, NPInter mature

microRNAs (4):
- hsa-miR-452-3p
- hsa-miR-561-3p
- hsa-miR-130a-3p
- hsa-miR-615-3p
